Organism: Homo sapiens
Source: Gene Ontology annotations
Aspect: biological process
Evidence codes: IBA biological aspect of ancestor; IEA electronic annotation

Genes annotated directly (4):
- ACMSD (aminocarboxymuconate semialdehyde decarboxylase): involved in, IBA
- AKR7A2 (aldo-keto reductase family 7 member A2): involved in, IEA
- AKR7A3 (aldo-keto reductase family 7 member A3): involved in, IEA
- AKR7L (aldo-keto reductase family 7 like (gene/pseudogene)): involved in, IEA

Further genes annotated to more specific terms (40):
AKR1A1, AKR1B1, AKR1B10, AKR1C1, AKR1C2, AKR1C3, AKR1C4, ARL1, AS3MT, ASIP, BDH2, CBR4, CITED1, CYP1A1, CYP1A2, CYP1B1, CYP2A13, CYP2A6, CYP2A7, CYP2D6, CYP2W1, CYP3A4, CYP3A5, DCT, FMO1,
FMO2, GSTA5, HEMK2, MC1R, NFE2L2, OCA2, PRKCE, SLC45A2, SULT1C4, TRPC1, TYR, TYRP1, UGT1A10, UGT1A7, UGT1A8

GO term: secondary metabolic process
The chemical reactions and pathways resulting in many of the chemical changes of compounds that are not necessarily required for growth and maintenance of cells, and are often unique to a taxon. In multicellular organisms secondary metabolism is generally carried out in specific cell types, and may be useful for the organism as a whole. In unicellular organisms, secondary metabolism is often used for the production of antibiotics or for the utilization and acquisition of unusual nutrients.
Identifier: GO:0019748
Synonyms: secondary metabolism; secondary metabolite metabolic process; secondary metabolite metabolism
Parent terms: is a metabolic process
Child terms with annotated genes: melanin metabolic process (9); siderophore metabolic process (1); toxin metabolic process (20); phenylpropanoid metabolic process (7); polyketide metabolic process (10); secondary metabolite biosynthetic process (11)
